microRNA family: miR-191-5p
Species: Mus musculus
Database: TargetScan Mouse
Method: predicted from conserved seed matches in 3' UTRs; 8mer sites are usually the strongest, then 7mer-m8 and 7mer-A1

Predicted targets whose best site is 7mer-1a (6):
- Lrrc8a (leucine rich repeat containing 8A VRAC subunit A)
- Smad2 (SMAD family member 2)
- Zfp282 (zinc finger protein 282)
- Meis2 (Meis homeobox 2)
- Pitpnm3 (PITPNM family member 3)
- Ehmt1 (euchromatic histone methyltransferase 1)

Predicted targets whose best site is 7mer-m8 (38):
Ago2, Ajap1, Ammecr1, Ammecr1l, Ap1g1, Bdnf, Cask, Cdk6, Cebpb, Dcph1, Dhcr24, Dimt1, Dlx1, Foxp1, Fubp3, Fzd5, Gap43, Iffo2, Il1rapl1, Klhl29, Kmt5b, Lbh, Map3k12, Mapre3, Neurl4,
Nfia, Phc2, Rnf139, Sall1, Setd1b, Slc12a5, Snx13, Tbc1d15, Tlx3, Vezf1, Wiz, Wwp1, Zcchc24

Predicted targets whose best site is 8mer (25):
Ankrd27, Bnc2, Castor2, Chmp5, Dcaf7, Egr1, Fer, Grm5, Jph3, Lin54, Lrp8, Lyl1, Mapre2, Med25, Peg10, Plcd1, Rfx3, Setbp1, Slc16a2, Sox4, Taf5, Tjp1, Tmod2, Tor1aip2, Zcchc14
